GO term: regulation of cell-cell adhesion mediated by integrin
Species: Mus musculus
Database: Gene Ontology annotations
Description: Any process that modulates the frequency, rate, or extent of cell-cell adhesion mediated by integrin.
Identifier: GO:0033632
Synonyms: regulation of cell-cell adhesion mediated by integrin complex
Parent terms: is a regulation of cell-cell adhesion; is a regulation of cell adhesion mediated by integrin
Regulates: regulates cell-cell adhesion mediated by integrin
Child terms with annotated genes: negative regulation of cell-cell adhesion mediated by integrin (2); positive regulation of cell-cell adhesion mediated by integrin (8)
Aspect: biological process
Evidence codes: IBA biological aspect of ancestor; IDA direct assay; IEA electronic annotation; IMP mutant phenotype; ISO sequence orthology; ISS sequence or structural similarity

Genes annotated directly (4):
- Cd24a (CD24a antigen): acts upstream of or within, IDA PMID:8145052
- Fermt3 (fermitin family member 3): involved in, IMP PMID:19234461; ISS; IBA; IEA; 1 more
- Dpp4 (dipeptidylpeptidase 4): involved in, IEA; ISO
- Ada (adenosine deaminase): involved in, IEA; ISO

Further genes annotated to more specific terms (9):
Ccl5 Cd3e Podxl Wnk1 Skap1 Cxcl13 Swap70 Ptk2 Piezo1
